# DSIF complex

Organism: Schizosaccharomyces pombe
Source: Gene Ontology annotations
Aspect: cellular component
Evidence codes: IBA biological aspect of ancestor; IDA direct assay; IEA electronic annotation; IPI physical interaction

A heterodimeric protein complex formed of Spt4 and Spt5 proteins which is expressed in eukaryotes from yeast to man. DSIF is an inhibitory elongation factor that promotes RNA polymerase II transcriptional pausing, but can also stimulate transcriptional elongation under certain conditions, and may play a role in RNA processing via its physical association with mRNA capping enzymes.

Genes annotated directly (2):
- spt4 (DSIF transcription elongation factor complex subunit Spt4): part of, IDA PMID:19460865; IPI PMID:19460865; IBA; IEA
- spt5 (DSIF transcription elongation factor complex subunit Spt5): part of, IDA PMID:19460865; IPI PMID:19460865; IBA

Identifier: GO:0032044
Synonyms: 5,6-Dichloro-1-beta-D-ribofuranosylbenzimidazole sensitivity inducing factor complex; DRB sensitivity inducing factor complex; Spt4-Spt5 complex; Spt5-Spt4 complex
Parent terms: is a transcription elongation factor complex
